Organism: Homo sapiens
Source: Gene Ontology annotations
Aspect: biological process
Evidence codes: IBA biological aspect of ancestor; TAS traceable author statement

Genes annotated directly (2):
- FN1 (fibronectin 1): involved in, IBA
- ITGA6 (integrin subunit alpha 6): involved in, TAS PMID:9185503

Further genes annotated to more specific terms (31):
- ACTN1 (actinin alpha 1)
- ACTN2 (actinin alpha 2)
- ACTN3 (actinin alpha 3)
- ARHGEF7 (Rho guanine nucleotide exchange factor 7)
- BCR (BCR activator of RhoGEF and GTPase)
- CDH11 (cadherin 11)
- COL17A1 (collagen type XVII alpha 1 chain)
- CORO2B (coronin 2B)
- CTTN (cortactin)
- DLC1 (DLC1 Rho GTPase activating protein)
- DST (dystonin)
- FERMT2 (FERM domain containing kindlin 2)
- ITGA2 (integrin subunit alpha 2)
- ITGB4 (integrin subunit beta 4)
- LAMA3 (laminin subunit alpha 3)
- LAMC1 (laminin subunit gamma 1)
- PEAK1 (pseudopodium enriched atypical kinase 1)
- PIP5K1A (phosphatidylinositol-4-phosphate 5-kinase type 1 alpha)
- PLEC (plectin)
- PTPRK (protein tyrosine phosphatase receptor type K)
- RCC2 (regulator of chromosome condensation 2)
- RHOD (ras homolog family member D)
- SORBS1 (sorbin and SH3 domain containing 1)
- SRC (SRC proto-oncogene, non-receptor tyrosine kinase)
- TAOK2 (TAO kinase 2)
- TESK2 (testis associated actin remodelling kinase 2)
- THSD1 (thrombospondin type 1 domain containing 1)
- THY1 (Thy-1 cell surface antigen)
- TRIP6 (thyroid hormone receptor interactor 6)
- TSPAN11 (tetraspanin 11)
- WHAMM (WASP homolog associated with actin, golgi membranes and microtubules)

GO term: cell-substrate junction assembly
The aggregation, arrangement and bonding together of a set of components to form a junction between a cell and its substrate.
Identifier: GO:0007044
Parent terms: is a cell junction assembly; is a cell-substrate junction organization
Child terms with annotated genes: hemidesmosome assembly (6); focal adhesion assembly (25)
